GO term: extracellular region
Species: Escherichia coli K-12
Database: Gene Ontology annotations
Description: The space external to the outermost structure of a cell. For cells without external protective or external encapsulating structures this refers to space outside of the plasma membrane. This term covers the host cell environment outside an intracellular parasite.
Identifier: GO:0005576
Synonyms: extracellular
Parent terms: is a cellular anatomical structure
Child terms with annotated genes: external encapsulating structure (139); periplasmic space (255); extracellular protein-containing complex (8)
Aspect: cellular component
Further genes annotated only to more specific terms: 366
Evidence codes: EXP inferred from experiment; IBA biological aspect of ancestor; IDA direct assay; IEA electronic annotation

Genes annotated directly (2):
- eno (enolase): located in, EXP PMID:15003462; IEA
- bcsZ (endo-1,4-D-glucanase): located in, IDA PMID:10102357; IEA

Genes annotated directly: located in, IEA (12):
- Ag43
- chiA (endochitinase)
- flgK (flagellar hook-filament junction protein 1)
- flgL (flagellar hook-filament junction protein 2)
- fliC (flagellar filament structural protein)
- fliD (flagellar filament capping protein)
- hlyE (hemolysin E)
- mltF (membrane-bound lytic murein transglycosylase F)
- mpl (UDP-N-acetylmuramate--L-alanyl-gamma-D-glutamyl-meso-2,6-diaminoheptanedioate ligase)
- yebF (secreted protein YebF)
- yfaL (putative autotransporter adhesin YfaL)
- yfhM (alpha2-macroglobulin)

Genes annotated directly: is active in, IBA (4):
ldtA ldtB ldtC ldtE
